Organism: Homo sapiens
Source: Human Phenotype Ontology gene annotations

Genes with this phenotype in their diseases (5):
- EIF4A3 (eukaryotic translation initiation factor 4A3): Richieri Costa-Pereira syndrome (ORPHA:3102, frequent); Richieri Costa-Pereira syndrome (OMIM:268305, 14/27)
- ESCO2 (establishment of sister chromatid cohesion N-acetyltransferase 2): Roberts syndrome (ORPHA:3103, very frequent)
- FLNA (filamin A): terminal osseous dysplasia-pigmentary defects syndrome (OMIM:300244, occasional)
- ROR2 (ROR family WNT receptor 2): autosomal recessive Robinow syndrome (OMIM:268310, 1/2)
- SHOX (SHOX homeobox): Langer mesomelic dysplasia (OMIM:249700, 1/1)

Phenotype: Mesomelic arm shortening
Shortening of the middle parts of the arm in relation to the upper and terminal segments.
Identifier: HP:0005011
Synonyms: Mesomelia of the upper limbs; Upper limb brachymesomelia
Parent terms: is a Mesomelia
